Organism: Homo sapiens
Source: ChEA3, ARCHS4 co-expression library
Content: the 300 genes whose expression follows the factor's most closely across public RNA-seq samples

Co-expressed genes (300):
MINK1, ATXN7L3, PSPH, RPSAP24, MPRIP, ELOCP3, MYH9, CNPY2, TCF23, P2RX5-TAX1BP3, TSLIG3C, TLN1, LENG8, NFE2L1, MTFMT, IZUMO2, NMNAT1, MTND4P30, LRRC36, SBF1, PPP3R1, ADD1, CYCSP30, SPTAN1, CDC42BPB,
SNRNP70, BLTP2, ZNF674, TRIP12, DDX17, RAD23B, SP1, PBX2, U2AF2, LYRM4, ZNF554, RHBG, KDM5C, KLF13, HCAR1, DAB2IP, TMEM105, MTPN, HNRNPL, TMEM134, TCF20, SRRM2, ZNF793, TRIM73, FAM120A,
WNK1, ZNF785, ZBTB8A, NME6, ZNF665, PTGR2, ZNF713, UPF1, INPPL1, TMEM266, AAMDC, RPL23AP87, ZNF556, SKI, FLNA, EMC4, OR7D2, PRRC2A, SLC25A33, ANXA6, MRPS33, SF1, SYNJ2BP-COX16, RTN4R, FAM168B,
PSPHP1, CSNK1G2, ZC3H7B, NOS2P3, CATIP, COA8, GNB1, NPFFR1, DRC8, UBR4, CIC, GCN1, IQGAP1, ZDHHC4, AFMID, MPLKIP, IPO7, TLCD2, IFT22, INTS1, ZBTB8B, CEACAM22P, PLCG1, MORN3, COQ4,
ACIN1, MACF1, COPS6, HNRNPUL2, GEMIN6, APP, TRIO, PSPN, PAFAH1B3, PRXL2C, TSLIG1, NOP9, ESYT2, MOGS, PIGP, ZNF716, MANSC1, PDZD7, SPTBN1, CLSTN1, EEF2, AHNAK, PLCB3, PPP1R12C, GANAB,
AMD1P4, SEPTIN9, ARHGEF11, FAM221A, TAOK2, PHPT1, PSMG3, WDR73, GTF2IRD2, SERF1A, CHRNB4, PDCD6IPP2, NHP2, ISY1-RAB43, HYPK, RAD51C, MRPS17, IMMP1L, CHD3, LINC00674, VPS13D, UQCRHL, MAPK8IP3, ZMIZ2, RPL15,
SF3A3P1, PRKCSH, SREBF2, CMC2, ABHD14A, PRR19, IQANK1, ADGRD2, YWHAEP2, RBM22P2, TMEM14A, MOCS3, STRN, KDM3B, NDUFB6, SPRYD4, ANAPC2, FAAP24, ZNF620, AP4S1, PCDHGA6, MPV17L, ANO6, PICALM, PSMB5,
CRYZL1, MCL1, YIF1A, HDLBP, PRRC2B, DYNC1H1, CCDC174, ORMDL2, DNAJB2, PTGES3L, ARHGAP35, ZNF99, TSPAN10, YWHAG, SPIRE2, BAG6, HNRNPUL1, TLE5, CA5A, HUWE1, STMND1, MRLN, MFN2, ATP1A4, HDAC7,
ATP2A2, ATP11B, LRRD1, EIF4G1, WDR82, PCDHA9, DMC1, JPT1, PEMT, NUFIP2, SH3BP5L, GYG2P1, SNRNP35, MGAT4B, MRPL11, ABHD1, INF2, PCBD2, GSPT2, WDR1, DHODH, MSN, MRPL55, NUBP2, GIPR,
WDTC1, TMEM192, CHCHD5, SLC26A8, HSD17B10, BTBD2, PCDHGA8, ERBIN, BPNT2, TRAPPC5, CEP76, ZNF891, MRPL57, PPP6R1, ATN1, MRPL40, COX16, CATSPERG, NICN1, VCL, EHBP1L1, MOGAT3, CCDC12, TMEM259, LASP1,
TM9SF3, TM2D3, COA3, TRRAP, SMIM26, MGAT5, ATP6AP1L, IGHD1-1, IGHD1-14, IGHD1-20, IGHD1-26, IGHD1-7, IGHD1OR15-1A, IGHD1OR15-1B, IGHD2-21, IGHD4-11, IGHD4-17, IGHD4-23, IGHD4-4, IGHD4OR15-4A, IGHD4OR15-4B, IGHD5-12, IGHD5-18, IGHD5-24, IGHD5-5,
IGHD5OR15-5A, IGHD5OR15-5B, IGHD6-13, IGHD6-19, IGHD6-25, IGHD6-6, IGHD7-27, IGHVIII-22-2, TRBD1, TRDD1, TRDD2, TRDD3, NMTRS-TGA3-1, TRIM60P10Y, SLC35B1, SUPT6H, PMF1, PSMB1, PKD1P1, RBM4B, ELOCP4, MIX23, GABARAP, TIMM10, EBPL

Transcription factor: CENPBD1 (CENPB DNA-binding domain containing 1, pseudogene)
